Set: RAN
Species: Homo sapiens
Database: Harmonizome dataset Pathway Commons Protein-Protein Interactions
Description: RAN, member RAS oncogene family. RAN (ras-related nuclear protein) is a small GTP binding protein belonging to the RAS superfamily that is essential for the translocation of RNA and proteins through the nuclear pore complex. The RAN protein is also involved in control of DNA synthesis and cell cycle progression. Nuclear localization of RAN requires the presence of regulator of chromosome condensation 1 (RCC1). Mutations in RAN disrupt DNA synthesis. Because of its many functions, it is likely that RAN interacts with several other proteins. RAN regulates formation and organization of the microtubule network independently of its role in the nucleus-cytosol exchange of macromolecules. RAN could be a key signaling molecule regulating microtubule polymerization during mitosis. RCC1 generates a high local concentration of RAN-GTP around chromatin which, in turn, induces the local nucleation of microtubules. RAN is an androgen receptor (AR) coactivator that binds differentially with different lengths of polyglutamine within the androgen receptor. Polyglutamine repeat expansion in the AR is linked to Kennedy's disease (X-linked spinal and bulbar muscular atrophy). RAN coactivation of the AR diminishes with polyglutamine expansion within the AR, and this weak coactivation may lead to partial androgen insensitivity during the development of Kennedy's disease. [provided by RefSeq, Jul 2008] (NCBI Entrez Gene Database, 5901)
Link: http://www.ncbi.nlm.nih.gov/gene/5901
Set type: interacting protein
Association: protein-protein associations from low-throughput or high-throughput protein-protein interaction data
Measurement: association by data aggregation

Genes (1861):
AAAS, AAK1, AARS1, ABAT, ABCD3, ABCE1, ABCF1, ABL1, ABR, ACAA1, ACACA, ACACB, ACAD9, ACADVL, ACAP2, ACAT1, ACBD5, ACLY, ACO2, ACOT11, ACOX1, ACP1, ACSL3, ACSL4, ACSL5,
ACSM3, ACSS2, ACTA2, ACTB, ACTC1, ACTG1, ACTN1, ACTN4, ACTR1A, ACTR2, ACTR3, ADAM10, ADAMTSL4, ADAP1, ADD1, ADD3, ADRB2, ADRM1, AFDN, AGK, AGPS, AGR2, AHCY, AHNAK, AIDA,
AIMP1, AIMP2, AIP, AK2, AKR7A2, AKT1, AKT1S1, ALB, ALDH18A1, ALDH1B1, ALDH3A2, ALDOA, ALDOC, ALYREF, ANAPC10, ANKHD1, ANKRD11, ANKRD17, ANP32A, ANP32B, ANPEP, ANXA1, ANXA11, ANXA2, ANXA3,
ANXA4, ANXA5, ANXA6, ANXA7, ANXA9, AP1B1, AP1G1, AP1M2, AP2A1, AP2B1, AP2M1, AP2S1, AP3B1, AP3D1, AP3M1, AP3S1, APEX1, APOE, APRT, AR, ARAP1, ARCN1, ARF1, ARF3, ARF4,
ARF5, ARF6, ARFGEF2, ARG1, ARHGAP1, ARHGAP35, ARHGAP8, ARHGDIB, ARHGEF10L, ARID1A, ARID2, ARL1, ARL2, ARL6IP1, ARL8A, ARL8B, ARPC3, ARPC4, ARRB1, ASAH1, ASAP2, ASB16, ASB2, ASF1A, ASH2L,
ASNS, ASPSCR1, ASS1, ATAD3A, ATG3, ATG4B, ATG5, ATG7, ATIC, ATM, ATP1A1, ATP2A2, ATP5F1A, ATP5F1B, ATP5F1C, ATP5ME, ATP5MK, ATP5PO, ATP6V0C, ATP6V0D1, ATP6V1A, ATP6V1B2, ATP6V1C1, ATP6V1C2, ATP6V1D,
ATP6V1E1, ATP6V1G1, ATP6V1H, ATXN2L, AURKA, AURKB, AXIN1, AZI2, B3GAT3, BABAM2, BACH1, BAG2, BAG5, BAG6, BAZ1A, BAZ1B, BCAP29, BCAP31, BCAR1, BCAS2, BCCIP, BCL7C, BET1, BICD2, BIN1,
BLOC1S5, BLOC1S6, BLVRB, BMP2K, BMPR1B, BOLA2, BPNT1, BRCA1, BRD7, BTAF1, BUB3, BYSL, BZW1, BZW2, C11ORF48, C11orf58, C11orf68, C1orf35, C1QBP, CAB39, CABIN1, CACYBP, CAD, CADPS2, CALCOCO2,
CALM1, CALR, CAMK1D, CAMK2D, CAMK2G, CAMKK2, CAMSAP3, CAND1, CANX, CAPG, CAPN1, CAPNS1, CAPRIN1, CAPZA1, CAPZA2, CAPZB, CASK, CASP10, CASP3, CAT, CAVIN1, CBL, CBR1, CBS, CBX1,
CBX3, CBX5, CCAR1, CCDC22, CCDC50, CCDC59, CCND1, CCT2, CCT3, CCT4, CCT5, CCT6A, CCT7, CCT8, CD2AP, CD4, CD46, CD9, CDC23, CDC42, CDC42BPB, CDC5L, CDC73, CDCA4, CDH1,
CDIPT, CDK1, CDK2, CDK3, CDK4, CDK5, CDKN1B, CELF2, CENPV, CEP126, CEP55, CES2, CFL1, CFTR, CHAF1A, CHCHD3, CHD3, CHD4, CHEK1, CHLSN, CHMP1A, CHMP1B, CHMP2A, CHMP4B, CHMP5,
CHP1, CHRAC1, CIRBP, CISD2, CKAP4, CKAP5, CKB, CLASP1, CLIC1, CLOCK, CLTA, CLTC, CLTCL1, CNBP, CNDP2, CNN2, CNOT1, CNOT12, CNOT9, CNPY3, COA5, COASY, COG1, COG3, COG4,
COG6, COL1A1, COMMD3, COMMD5, COPA, COPB1, COPB2, COPE, COPG1, COPG2, COPS2, COPS3, COPS4, COPS5, COPS6, COPS7A, COPS7B, COPS8, COPZ1, CORO1C, COX5B, CPNE1, CPNE3, CPS1, CPSF6,
CPSF7, CPT1A, CRKL, CRY1, CRY2, CS, CSE1L, CSK, CSNK1A1, CSNK2A1, CSNK2A2, CSNK2B, CTBP1, CTCF, CTNNB1, CTNND1, CTPS1, CTSD, CTSH, CTTN, CUL1, CUL2, CUL3, CUL4A, CYCS,
CYFIP1, CYTH1, CYTH2, CYTH3, DAGLB, DARS1, DAZAP1, DBN1, DCAF8, DCD, DCPH1, DCTN2, DCTN3, DDB1, DDOST, DDR1, DDX1, DDX17, DDX18, DDX20, DDX21, DDX39A, DDX39B, DDX3X, DDX42,
DDX5, DDX6, DECR1, DEK, DES, DGKK, DGKQ, DHRS2, DHX15, DHX16, DHX29, DHX30, DHX9, DIAPH1, DIDO1, DLAT, DLST, DNAAF5, DNAJA2, DNAJC13, DNAJC7, DNAJC9, DNM1L, DNM2, DNMBP,
DNMT1, DNTTIP1, DOCK1, DOCK5, DOCK6, DRG1, DSC1, DSG1, DSP, DST, DSTN, DTD1, DTYMK, DUSP23, DUSP3, DYNC1H1, DYNC1I2, DYNC1LI1, DYNC1LI2, DYNLL1, DYNLL2, EBNA1BP2, ECH1, ECPAS, ECSIT,
EDC4, EED, EEF1A1, EEF1A2, EEF1B2, EEF1D, EEF1G, EEF2, EFHD2, EFTUD2, EHD1, EHD4, EHMT1, EHMT2, EIF1AX, EIF2B1, EIF2B2, EIF2B3, EIF2B4, EIF2B5, EIF2D, EIF2S1, EIF3A, EIF3B, EIF3C,
EIF3D, EIF3E, EIF3G, EIF3H, EIF3I, EIF3K, EIF3L, EIF3M, EIF4A1, EIF4A2, EIF4A3, EIF4E, EIF4G1, EIF4G2, EIF4G3, EIF4H, EIF5A, EIF5B, ELAVL1, ELMO1, ELMO3, EMD, EME1, ENO1, EP300,
EPB41L2, EPCAM, EPHA2, EPN1, EPPK1, EPRS1, EPS15, EPS15L1, EPS8, EPS8L2, EPS8L3, ERAP1, ERCC1, ERCC4, ERGIC1, ERGIC3, ERLIN1, ERLIN2, ESD, ESR1, ESRRA, ESS2, ESYT1, ETF1, ETFA,
ETHE1, EWSR1, EXOC1, EXOC2, EXOC3, EXOC4, EXOC5, EXOC6, EXOC7, EXOC8, EXOSC10, EXOSC2, EZR, FAM110A, FAM110B, FAM120A, FANCD2, FANCI, FAR2, FARSB, FASN, FBL, FBXO22, FCSK, FDFT1,
FER, FERMT2, FERMT3, FGD4, FIG4, FIP1L1, FIS1, FKBP10, FKBP1A, FKBP4, FLG2, FLII, FLNA, FLNB, FLNC, FLOT1, FLYWCH1, FN1, FNBP1L, FNTA, FNTB, FOXO1, FOXO3, FOXO4, FRMPD3,
FSCN1, FUBP1, FUBP3, FUS, G3BP1, G6PD, GAA, GABARAP, GADD45G, GAK, GALK1, GANAB, GAPDH, GAPVD1, GARS1, GART, GATAD2A, GBF1, GCN1, GDI1, GDI2, GEMIN4, GEMIN5, GEMIN6, GFAP,
GFM1, GIGYF2, GIPC1, GIT1, GLMN, GLRX3, GLYR1, GMPS, GNA11, GNAI1, GNAI2, GNAI3, GNAS, GNB1, GNB1L, GNE, GNL3, GNL3L, GNPAT, GOLGA7, GOLGB1, GOLIM4, GOLPH3, GOPC, GOSR1,
GOSR2, GOT1, GOT2, GP1BB, GPA33, GPI, GPN1, GPRC5A, GRB2, GRIPAP1, GRPEL1, GRWD1, GSK3A, GSK3B, GSN, GSTK1, GSTP1, GTF2B, GTF2I, GTF3C4, GTSE1, GYS1, H1-1, H1-10, H1-2,
H1-3, H1-4, H2AX, H2BC13, H2BC7, H3-3A, H3-4, H4C6, HACD3, HADHA, HADHB, HBA2, HBE1, HBG1, HBG2, HBZ, HCFC1, HCFC2, HDAC1, HDAC2, HDAC5, HDAC6, HDGF, HDHD5, HEATR1,
HEBP2, HEY1, HGS, HIKESHI, HIP1, HIP1R, HK2, HLA-A, HLA-B, HLA-C, HLA-H, HMGA1, HMGB1, HMGB2, HMGB3, HMMR, HNRNPA0, HNRNPA1, HNRNPA2B1, HNRNPA3, HNRNPAB, HNRNPC, HNRNPD, HNRNPDL, HNRNPF,
HNRNPH1, HNRNPH3, HNRNPK, HNRNPL, HNRNPM, HNRNPR, HNRNPU, HOOK1, HOXA9, HOXB9, HOXC8, HOXC9, HP1BP3, HPF1, HRNR, HSD17B10, HSD17B4, HSDL2, HSP90AA1, HSP90AB1, HSP90B1, HSPA1B, HSPA4, HSPA5, HSPA6,
HSPA8, HSPA9, HSPB1, HSPD1, HSPE1, HSPH1, HTT, HUWE1, HYOU1, IARS1, IDH1, IDH2, IDS, IER3IP1, IFRD1, IGF2BP1, IGF2BP2, IGF2BP3, IGF2R, IGHG1, IKBKE, ILF2, ILF3, ILKAP, IMMT,
INO80E, INPP4B, INPPL1, IPCEF1, IPO11, IPO13, IPO4, IPO5, IPO7, IQGAP1, IQGAP2, IQGAP3, IRS4, ISG15, IST1, ITGA4, ITGA5, ITGA6, ITGB1, ITGB4, ITSN2, JAK1, JUN, JUP, KARS1,
KHDRBS1, KHSRP, KIDINS220, KIF1A, KIF20B, KIF2A, KIF2C, KIF4A, KIF5B, KIFC1, KLC1, KLC2, KLC4, KLF16, KNTC1, KPNA2, KPNA3, KPNA4, KPNA5, KPNB1, KRAS, KRT1, KRT10, KRT13, KRT14,
KRT15, KRT16, KRT17, KRT18, KRT19, KRT2, KRT3, KRT31, KRT32, KRT33B, KRT4, KRT5, KRT6A, KRT6B, KRT7, KRT77, KRT78, KRT8, KRT80, KRT81, KRT84, KRT85, KRT9, KTN1, KYNU,
LAMB2, LAMP1, LAP3, LARP1, LARP4B, LARS1, LASP1, LBR, LCK, LDHA, LDHB, LENG1, LGALS1, LGALS3, LGALS3BP, LGALS4, LGMN, LGR5, LIMA1, LIN7C, LLGL2, LMNA, LMNB1, LMO7, LONP1,
LRCH4, LRP10, LRPPRC, LRRC59, LSM12, LSM14A, LSM2, LSM3, LTN1, LTV1, LYPLA1, LYPLA2, LYZ, MACF1, MACROD1, MACROH2A1, MAD2L1, MAD2L2, MAGOH, MAP1B, MAP2K3, MAP2K4, MAP3K11, MAP4, MAP7,
MAP7D2, MAPK1, MAPK13, MAPK14, MAPK3, MAPK7, MAPK8, MAPK8IP3, MAPKAPK3, MAPRE1, MARCKS, MARCKSL1, MARK2, MARK3, MARK4, MARS1, MATR3, MAZ, MBD2, MBNL1, MBP, MCC, MCCC1, MCCC2, MCM2,
MCM4, MCM5, MCM7, MDC1, MDH2, MDM2, MDN1, MED14, MED30, MED8, MELK, MEMO1, MIDEAS, MIF, MINPP1, MKI67, MLEC, MME, MOGS, MOSPD2, MRE11, MROH1, MRPL12, MRPL19, MRPL43,
MRPS23, MRPS27, MRTO4, MSANTD4, MSH6, MSN, MSX1, MTA3, MTCL3, MTHFD1, MTOR, MTREX, MUS81, MVB12A, MVP, MX1, MYBBP1A, MYH10, MYH11, MYH14, MYH9, MYL12A, MYL12B, MYL6, MYL6B,
MYO18A, MYO1B, MYO1C, MYO1E, MYO1F, MYO6, MYO7B, MYOF, MZT2B, NAA15, NAA38, NACA, NACA4P, NADSYN1, NAP1L1, NAP1L4, NAPA, NAPG, NASP, NAT10, NAV3, NCAPG, NCBP1, NCBP2, NCKAP1,
NCOR1, NDUFA2, NDUFS1, NDUFS3, NEDD4, NEDD8, NEFL, NEFM, NEK9, NFATC1, NFATC2, NFIA, NFIC, NFKB1, NFKBIA, NGEF, NHERF1, NIBAN2, NIF3L1, NIPSNAP1, NIPSNAP2, NMD3, NME1, NME2, NME2P1,
NONO, NOP2, NOP56, NPEPPS, NPM1, NQO1, NQO2, NR2F1, NR2F2, NR2F6, NR3C1, NR4A2, NRAS, NRBP1, NRF1, NSDHL, NSF, NSMCE3, NSMF, NSUN2, NTPCR, NUAK1, NUCLEOLIN, NUDC, NUDT21,
NUDT4, NUFIP2, NUMA1, NUP107, NUP133, NUP153, NUP155, NUP160, NUP188, NUP205, NUP210, NUP214, NUP35, NUP37, NUP42, NUP43, NUP50, NUP54, NUP58, NUP62, NUP85, NUP88, NUP93, NUP98, NUSAP1,
NUTF2, NXF1, NXT1, OGT, OLA1, OPA1, OSBP, OSBPL10, OTUB1, OXSR1, P4HB, PA2G4, PABPC1, PABPC4, PAFAH1B3, PAGR1, PAICS, PAK4, PAN2, PARP1, PARP2, PC, PCBP1, PCBP2, PCCA,
PCCB, PCK2, PCM1, PCMT1, PCNA, PDCD10, PDCD4, PDCD6, PDCD6IP, PDCD7, PDHA1, PDIA3, PDIA4, PDIA6, PDPK1, PDS5A, PDS5B, PDXK, PDZD8, PER1, PER2, PES1, PFDN2, PFDN4, PFKFB2,
PFKL, PFKM, PFKP, PFN1, PGAM1, PGAM5, PGK1, PGM2, PHAX, PHB1, PHB2, PHF14, PHF5A, PHGDH, PHLDB1, PI4KA, PICALM, PIGK, PIGS, PIK3C2B, PIK3R1, PIK3R2, PIM1, PIN1, PIP4K2C,
PITPNA, PITPNB, PKIA, PKLR, PKM, PKN1, PKN2, PKNOX1, PLA2G4A, PLA2G4B, PLAA, PLCB3, PLCD3, PLEC, PLEK2, PLEKHA2, PLEKHA5, PLEKHA7, PLEKHF2, PLEKHG3, PLEKHH1, PLIN3, PLK1, PLLP, PLS1,
PLS3, PMVK, PNP, POLE2, POLR1A, POLR1C, POLR2A, POM121, POTEE, PPA1, PPIA, PPIB, PPID, PPIH, PPIL1, PPL, PPM1A, PPP1CA, PPP1CB, PPP1CC, PPP1R7, PPP1R9B, PPP2CA, PPP2CB, PPP2R1A,
PPP2R1B, PPP2R2A, PPP2R2B, PPP2R2D, PPP4C, PPP4R3A, PPP5C, PPP6R3, PPT1, PRAF2, PRC1, PRDM16, PRDX1, PRDX2, PRDX3, PRDX4, PRDX6, PRKAA1, PRKAA2, PRKAB1, PRKAB2, PRKACA, PRKAG1, PRKAG2, PRKAR2A,
PRKCA, PRKCD, PRKCSH, PRKD1, PRKDC, PRMT1, PRMT5, PRPF19, PRPF3, PRPF31, PRPF40A, PRPF6, PRPF8, PRPS2, PRRC2C, PRSS1, PRXL2A, PSD4, PSEN1, PSMA1, PSMA2, PSMA3, PSMA4, PSMA5, PSMA6,
PSMA7, PSMB1, PSMB2, PSMB3, PSMB4, PSMB5, PSMC1, PSMC2, PSMC3, PSMC4, PSMC5, PSMC6, PSMD1, PSMD11, PSMD12, PSMD13, PSMD2, PSMD3, PSMD4, PSMD6, PSMD9, PSME3, PTBP1, PTBP3, PTER,
PTGES2, PTGES3, PTK2, PTK2B, PTMA, PTP4A1, PTPN1, PTPN11, PTPN23, PTPN9, PUF60, PUM1, PUS1, PYCR1, PYGB, QARS, QKI, R3HCC1, RAB10, RAB11A, RAB11B, RAB13, RAB14, RAB15, RAB17,
RAB18, RAB19, RAB1A, RAB21, RAB23, RAB2A, RAB33B, RAB35, RAB3GAP1, RAB43, RAB5A, RAB5B, RAB5C, RAB6A, RAB7A, RAB8A, RAB8B, RAB9A, RABAC1, RABEP1, RABL3, RABL6, RAC1, RAC2, RAC3,
RACGAP1, RACK1, RAD21, RAD50, RAE1, RALA, RALB, RANBP1, RANBP10, RANBP17, RANBP2, RANBP3, RANBP9, RANGAP1, RANGRF, RAP1A, RAP1B, RAP1GDS1, RAP2B, RAP2C, RAPGEF3, RAPGEF4, RARS1, RASL11A, RAVER1,
RBBP7, RBFOX2, RBM14, RBM25, RBM3, RBM39, RBM4, RBM7, RBMX, RBX1, RCBTB1, RCC1, RCC2, RCN1, RDX, RECQL4, RELA, REPS1, RER1, RFC4, RGPD6, RHEB, RHOA, RHOT1, RHOT2,
RIF1, RIGI, RIMS1, RINT1, RMND1, RNF2, RNPC3, RPA1, RPL10, RPL10A, RPL11, RPL12, RPL13, RPL13A, RPL14, RPL15, RPL17, RPL18, RPL18A, RPL19, RPL21, RPL22, RPL23, RPL23A, RPL24,
RPL26, RPL27, RPL27A, RPL3, RPL30, RPL31, RPL32, RPL35, RPL35A, RPL37A, RPL38, RPL4, RPL5, RPL6, RPL7, RPL7A, RPL8, RPLP0, RPLP1, RPLP2, RPN1, RPN2, RPRD1A, RPS10, RPS11,
RPS12, RPS13, RPS14, RPS15A, RPS16, RPS18, RPS19, RPS19BP1, RPS2, RPS20, RPS21, RPS23, RPS24, RPS25, RPS26, RPS27, RPS27L, RPS28, RPS29, RPS3, RPS3A, RPS4X, RPS5, RPS6, RPS6KA1,
RPS6KA3, RPS6KA4, RPS6KA5, RPS6KA6, RPS7, RPS8, RPS9, RPSA, RRAS, RRAS2, RRBP1, RRP12, RSF1, RSL1D1, RSU1, RTCB, RTN3, RUVBL1, RUVBL2, S100A7, S100A8, S100A9, SACK1D, SACK1H, SACM1L,
SAP130, SAR1A, SAR1B, SARNP, SARS1, SART3, SCAMP1, SCAMP2, SCAMP3, SCAP, SCARB2, SCCPDH, SCFD1, SCFD2, SCP2, SCRIB, SDCBP, SDF4, SDHA, SDHB, SEC16A, SEC22B, SEC23A, SEC24B, SEC24C,
SEC31A, SEC61A1, SEC61B, SEH1L, SEL1L, SELENBP1, SEPTIN10, SEPTIN11, SEPTIN14, SEPTIN2, SEPTIN7, SEPTIN8, SEPTIN9, SERBP1, SERPINB1, SERPINB6, SERPINE1, SERTAD4, SET, SETD3, SF1, SF3A1, SF3B1, SF3B2, SF3B3,
SF3B4, SF3B5, SFN, SFPQ, SFT2D3, SFXN1, SGK3, SGO2, SGPL1, SGTA, SH3GL2, SHB, SHMT2, SIGMAR1, SIK2, SIK3, SIN3A, SIN3B, SKA1, SKA2, SKA3, SKP1, SLC25A1, SLC25A13, SLC25A24,
SLC25A3, SLC25A33, SLC25A5, SLC2A1, SLC30A9, SLC3A2, SLIRP, SLX1B, SLX4, SLX4IP, SMAD1, SMAD2, SMAD4, SMARCA2, SMARCA4, SMARCA5, SMARCB1, SMARCC2, SMARCE1, SMC1A, SMC2, SMC3, SMC4, SMCHD1, SMG1,
SMN2, SMURF2, SNAP23, SNAP29, SNAPIN, SND1, SNF8, SNPH, SNRNP200, SNRNP35, SNRNP70, SNRPA, SNRPD1, SNRPD2, SNRPD3, SNRPE, SNRPF, SNUPN, SNX1, SNX12, SNX13, SNX14, SNX2, SNX24, SNX3,
SNX4, SNX5, SON, SP1, SP3, SPAG8, SPECC1L, SPR, SPTAN1, SPTBN1, SQOR, SQSTM1, SRI, SRM, SRP14, SRP19, SRP54, SRP68, SRP72, SRP9, SRPK1, SRPX, SRSF1, SRSF6, SRSF9,
SSBP1, SSRP1, ST13P4, STAG1, STAM, STAMBPL1, STARD10, STARD5, STAT1, STAT3, STAT5B, STAU1, STEAP3, STIP1, STK10, STK3, STK4, STMN1, STOM, STOML2, STON2, STOX2, STRAP, STRN3, STX12,
STX16, STX17, STX18, STX3, STX4, STX5, STXBP2, STXBP3, STXBP5, SUB1, SUGP2, SUMO1, SUMO2, SUMO3, SUPT16H, SURF4, SUZ12, SWAP70, SYK, SYNCRIP, SYNE1, SYNE2, SYNJ2BP, TAF15, TAF6,
TAGLN2, TALDO1, TANK, TAP1, TAP2, TARDBP, TARS1, TBC1D15, TBC1D4, TBK1, TBKBP1, TCERG1, TCP1, TEC, TERF2, TERF2IP, TF, TFAM, TFAP4, TFCP2, TFCP2L1, TFG, TFRC, TGFBR1, TGM3,
THOC2, THYN1, TIA1, TIAL1, TIMM17B, TIMM44, TIPRL, TJP1, TJP2, TKFC, TKT, TLN1, TLN2, TM9SF1, TMED10, TMED2, TMED9, TMEM109, TMEM33, TMOD2, TMOD3, TMPO, TMX1, TNFAIP8, TNIK,
TNK1, TNK2, TNPO1, TNPO2, TNRC6C, TOM1, TOMM34, TOP1, TOP2A, TOPBP1, TP53, TP53BP1, TP53BP2, TP53I3, TPD52, TPD52L2, TPI1, TPM1, TPM3, TPR, TPT1, TPX2, TRA2B, TRAP1, TRAPPC3,
TRAPPC4, TRIM24, TRIM25, TRIM28, TRIM33, TRIP11, TRRAP, TSPAN8, TSR1, TTC39B, TTC9C, TTF2, TTLL12, TUBA1A, TUBA1B, TUBA1C, TUBA3C, TUBA4A, TUBB, TUBB1, TUBB2A, TUBB3, TUBB4B, TUBB6, TUFM,
TXLNA, TXLNG, TXN, TYMS, U2AF1, U2AF2, UBA1, UBA52, UBAP2L, UBB, UBC, UBE2I, UBE2L3, UBE2M, UBE2N, UBE2NL, UBE2O, UBL5, UBP1, UBQLN1, UBQLN2, UBR4, UBXN1, UCHL3, UCK2,
UGDH, UHRF1, UHRF2, ULK3, UNC45A, UNC93B1, UPF1, UPF2, UQCRC2, URGCP, USE1, USF2, USH1C, USO1, USP8, USP9X, UTP18, VAC14, VAMP3, VAMP7, VAMP8, VAPA, VAPB, VARS1, VASP,
VAT1, VAV2, VCAM1, VCL, VCP, VDAC1, VDAC2, VDAC3, VIM, VIPAS39, VPS13B, VPS16, VPS18, VPS25, VPS26A, VPS28, VPS29, VPS33A, VPS33B, VPS35, VPS36, VPS37B, VPS45, VPS4A, VPS4B,
VPS51, VRK1, VRK2, VRK3, VSNL1, VTA1, VTI1A, WASF2, WASHC2A, WASL, WDR1, WDR11, WDR36, WDR41, WDR48, WDR77, WIZ, WNK1, XPO1, XPO4, XPO5, XPO6, XPO7, XPOT, XRCC1,
XRCC5, XRCC6, YARS1, YBEY, YBX1, YBX3, YEATS2, YES1, YIPF1, YKT6, YTHDF2, YWHAB, YWHAE, YWHAG, YWHAH, YWHAQ, YWHAZ, ZBTB7A, ZBTB7B, ZC3H15, ZC3HAV1, ZCCHC8, ZFPL1, ZFYVE1, ZHX3,
ZMAT5, ZNF335, ZNF346, ZNF462, ZNF768, ZNFX1, ZW10, ZWILCH, ZWINT, ZYX, ZZZ3
